GO term: mating type determination
Species: Saccharomyces cerevisiae S288C
Database: Gene Ontology annotations
Description: Any process that establishes and transmits the specification of mating type upon an individual. Mating types are the equivalent in microorganisms of the sexes in higher organisms.
Identifier: GO:0007531
Parent terms: is a sex determination
Child terms with annotated genes: regulation of mating-type specific transcription, DNA-templated (8); mating type switching (17)
Aspect: biological process
Evidence codes: IEA electronic annotation; ISA sequence alignment

Genes annotated directly (3):
- HMLALPHA2 (homeodomain mating type protein alpha2): involved in, ISA PMID:7034964
- HMLALPHA1 (transcriptional co-activator mating type protein alpha): involved in, IEA
- MATALPHA1 (transcriptional co-activator mating type protein alpha): involved in, IEA

Further genes annotated to more specific terms (23):
MCM1, DPB11, STE12, DIG1, CKA2, MATALPHA2, EXO1, YKU80, MYO4, CKA1, DIG2, SGS1, FDO1, HO, HMRA1, FKH1, SHE3, SAE2, SHE4, SHE2, RAD27, MPH1, ULS1
